# cis-Golgi network membrane

Organism: Nakaseomyces glabratus CBS 138
Source: Gene Ontology annotations
Aspect: cellular component
Evidence codes: IEA electronic annotation

The lipid bilayer surrounding any of the compartments that make up the cis-Golgi network.

Genes annotated directly (1):
- CAGL0M05621g: located in, IEA

Identifier: GO:0033106
Synonyms: cis Golgi network membrane
Parent terms: is a bounding membrane of organelle; part of cis-Golgi network
